Organism: Xenopus laevis
Source: Gene Ontology annotations
Aspect: molecular function
Evidence codes: IEA electronic annotation

Genes annotated directly (3):
- suv39h1.S (suppressor of variegation 3-9 homolog 1 S homeolog): enables, IEA
- suv39h2.L (suppressor of variegation 3-9 homolog 2 L homeolog): enables, IEA
- suv39h2.S (suppressor of variegation 3-9 homolog 2 S homeolog): enables, IEA

GO term: histone H3K9 trimethyltransferase activity
Catalysis of the reaction: L-lysyl9-[histone H3] + 3 S-adenosyl-L-methionine = 3 H+ + N6,N6,N6-trimethyl-L-lysyl9-[histone H3] + 3 S-adenosyl-L-homocysteine. This reaction is the successive addition of three methyl groups to the unmethylated lysine residue at position 9 of histone H3, producing histone H3K9me3.
Identifier: GO:0140949
Synonyms: histone H3K9 mono/di/trimethylase activity; histone H3K9 trimethylase activity; histone lysine N-trimethyltransferase activity (H3-K9 specific)
Parent terms: is a histone H3K9 methyltransferase activity
